Organism: Homo sapiens
Source: miEAA, GO Annotations indirect mature

microRNAs (9):
- hsa-miR-200a-5p
- hsa-miR-200b-5p
- hsa-miR-3151-3p
- hsa-miR-3156-5p
- hsa-miR-4305
- hsa-miR-4777-3p
- hsa-miR-570-3p
- hsa-miR-640
- hsa-miR-8485

microRNA set: passive transmembrane transporter activity (GO:0022803)
